Organism: Xenopus laevis
Source: Gene Ontology annotations
Aspect: biological process
Evidence codes: ISS sequence or structural similarity

Genes annotated directly (2):
- nemp1.L (nuclear envelope integral membrane protein 1 L homeolog): acts upstream of or within, ISS
- nemp1.S (nuclear envelope integral membrane protein 1 S homeolog): acts upstream of or within, ISS

GO term: erythrocyte enucleation
The process in which nucleated precursor cells lose their nucleus during erythrocyte maturation.
Identifier: GO:0043131
Parent terms: is a enucleation; part of enucleate erythrocyte maturation
